Organism: Caenorhabditis elegans
Source: Alliance of Genome Resources disease annotations
Evidence codes: IEA electronic annotation

Associated genes (1):
- cec-1 (Chromo domain-containing protein cec-1): marker via orthology, IEA based on CBX7 (Hsa)

Disease: anaplastic thyroid carcinoma
A thyroid gland carcinoma that is composed of undifferentiated cells.
Identifier: DOID:0080522
Synonyms: anaplastic thyroid cancer; anaplastic thyroid cancers; anaplastic thyroid carcinomas; thyroid gland anaplastic carcinoma; thyroid gland undifferentiated (anaplastic) carcinoma
Parent terms: is a thyroid gland carcinoma
